Organism: Homo sapiens
Source: Probes & Drugs

Targets (4):
- HTR1F (5-hydroxytryptamine receptor 1F): agonist; biochemical pActivity 9.0
- HTR5BP (5-hydroxytryptamine receptor 5B, pseudogene): agonist; biochemical pActivity 9.33
- HTR7 (5-hydroxytryptamine receptor 7): agonist; biochemical pActivity 8.9
- HTR5A (5-hydroxytryptamine receptor 5A): agonist; biochemical pActivity 9.7

Compound: [125I]LSD
